GO term: aryl sulfotransferase activity
Species: Homo sapiens
Database: Gene Ontology annotations
Description: Catalysis of the reaction: 3'-phosphoadenosine 5'-phosphosulfate + a phenol = adenosine 3',5'-bisphosphate + an aryl sulfate.
Identifier: GO:0004062
Synonyms: aryl sulphotransferase activity
Parent terms: is a sulfotransferase activity
Aspect: molecular function
Evidence codes: EXP inferred from experiment; IBA biological aspect of ancestor; IDA direct assay; IEA electronic annotation; IMP mutant phenotype; ISS sequence or structural similarity

Genes annotated directly (9):
- SULT1C2 (sulfotransferase family 1C member 2): enables, IDA PMID:10783263; IEA; IBA
- SULT1E1 (sulfotransferase family 1E member 1): enables, IBA
- SULT1A2 (sulfotransferase family 1A member 2): enables, IDA PMID:20417180; IDA PMID:23207770; IEA; IBA
- SULT1A4 (sulfotransferase family 1A member 4): enables, IEA; ISS; IBA
- SULT1B1 (sulfotransferase family 1B member 1): enables, IDA PMID:23207770; EXP PMID:28084139; IDA PMID:9443824; EXP PMID:9463486; 2 more
- SULT1A3 (sulfotransferase family 1A member 3): enables, IDA PMID:8093002; IMP PMID:9855620; IEA; IBA
- SULT1C3 (sulfotransferase family 1C member 3): enables, EXP PMID:17425406; IDA PMID:28992322; IEA; IBA
- SULT1C4 (sulfotransferase family 1C member 4): enables, IDA PMID:17425406; IDA PMID:23207770; EXP PMID:26948952; EXP PMID:28222028; 3 more
- SULT1A1 (sulfotransferase family 1A member 1): enables, EXP PMID:10199779; IDA PMID:12471039; EXP PMID:16221673; EXP PMID:21723874; 6 more
